Gene list: myofibril
Species: Homo sapiens
Database: Harmonizome dataset COMPARTMENTS Curated Protein Localization Evidence Scores
Description: The contractile element of skeletal and cardiac muscle; a long, highly organized bundle of actin, myosin, and other proteins that contracts by a sliding filament mechanism. (Gene Ontology, GO_0030016)
Set type: cellular component
Association: protein-cellular component associations by integrating evidence from manual literature curation
Measurement: association by literature curation

Genes (182):
MYOZ2, RYR1, DMD, FRG1, SYNM, PGM5, SYNE2, SYNE1, TRIM63, ACTC1, ACTA1, FBP2, CACNA1S, DES, KRT19, ATP2A1, FLNB, DNAJB6, NEB, SVIL, TPM3, ANK1, TNNT3, TNNT2, TNNI2,
TNNI3, SCO2, DST, ILK, ALDOA, ACTN2, MYH3, TNNT1, MYH1, MYH6, MYH7, MYH4, SORBS2, OBSCN, MYH8, FHOD3, PARVB, MYH2, LDB3, MYOT, PALLD, MYH15, MYO18B, MYPN, NEBL,
TNNC1, SCO1, TNNC2, MYH13, CAPN3, VCL, PSMA6, KY, MYL1, MYL3, MYL2, MYL7, ARHGEF25, ANK3, CFL2, PDE4DIP, CSRP3, PLEC, NEXN, HABP4, SRI, MYBPC3, TTN, MYOM1, ATP2B4,
TPM1, TPM2, PAK1, TPM4, MYOM3, TCAP, CALM1, CALM3, FLNC, CALM2, FKBP1A, FKBP1B, OBSL1, BMP10, SYNPO2, SLC4A1, HRC, KLHL41, IGFN1, GCOM1, SCN3B, PPP2R5A, CACNA1C, CASQ2, MYBPC1,
TWF2, TWF1, MYLK2, AHNAK2, AHNAK, SCN1A, BIN1, CTNNB1, PSEN1, ABRA, KCNE1, ANKRD1, RYR2, ANK2, MYL4, PSEN2, SLC8A1, JUP, CACNA1D, PDE4B, SCN8A, SPHKAP, TMOD1, LRRC10, PPP3CA,
KCNN2, ARF1, FHL2, CASQ1, SMPX, TRIM32, KCNA5, ACTN1, TRPC1, ACTN4, ABLIM2, DAG1, CAVIN4, SPTAN1, XIRP2, TMOD3, TMOD4, FXR1, AKAP4, NRAP, CMYA5, KCNJ8, MEF2C, JPH2, MYOM2,
JPH1, MMP2, ANKRD2, ADRA1A, S100A1, UTRN, CAPZB, ITGB1BP2, MYL9, MYOZ3, KAT2B, TIMP4, SYNPO2L, MYL12A, FHL3, GLRX3, HDAC4, SYNC, MYOD1, CRYAB, ABCC9, KRT8, FBXO32, HSPB1, ACTG1,
LMAN1, ANKRD23, HOMER1, BAG3, TNNI1, MYL12B, SDC4
